ST18 (ST18 C2H2C-type zinc finger transcription factor)
Homo sapiens, ChEA3 tissue library, upper GI

Content: genes co-expressed with the factor in samples of this tissue

Co-expressed genes (300):
ZNF209P, CTB-187L3.1, GTF2IP3, LONRF2P2, AC027612.4, IGHV3OR16-13, NUDT19P5, RP11-341D18.5, RP11-198M15.1, SYCE1, CEACAM3, RP11-259G18.1, ABC13-47488600E17.1, FRG1FP, RP11-557J10.3, AC005795.1, HNRNPMP1, CTC-429P9.4, RP5-875O13.7, RP13-383K5.4, RP1-47A17.1, ATP5F1AP2, TMPRSS6, DPH3P1, SYPL2,
PBX2P1, CH17-60O17.7, VSIG8, CTD-2370N5.3, CIBAR1P1, SLC25A1P5, H2AC7, INSL3, RP11-10G12.2, TMEM217, IL6STP1, MAST1, RP3-468K18.7, DNASE1L2, GFI1, GDF9, SLC29A4, SSTR1, TNFRSF17, PROCA1, IGKV1-9, F5, IGHD, TPM3P6, PEBP4,
WFDC11, RP11-497H16.8, IFNLR1, TAGLN2P1, ALPK3, PDILT, ADAM8, TATDN2P2, TMEM86B, IMPDH1P10, SPATA31H1, GOLGA6L1, SPN, TPSB2, UQCRFS1P1, RP11-51L5.7, MAST3, STAG3L1, AL135787.1, C2CD4B, RAB11FIP4, IGHV3-23, MYRIP, AKAP5, RP11-152F13.13,
TMEM198B, PCID2, HAVCR1, KIF21B, TPSAB1, TGFBRAP1, LCN10, CASTOR2, MMP24OS, CIAPIN1, ASB1, MCTP1, AC007192.4, AC009299.5, PCDHB9, CHRDL2, DENND11, TMEM267, RDH12, ZBTB40, CTD-2561J22.2, TBC1D24, PSD4, NPFFR1, KIAA1614,
SLC5A5, FOXA3, NRTN, MGAT5, RPL6P27, CCDC85C, SRP68, ELAPOR1, APOBR, LRRC36, RHPN2, IKZF1, SMPD1, KLHL3, SOWAHB, TFCP2L1, FIGNL2, WDR97, IRF2BP1, KLHL36, RASA4CP, ARRB1, DNAAF8, ARHGEF37, ZSCAN20,
ZGPAT, PDIA3P1, TPSD1, CMTM4, RP11-424C20.2, SLC9A5, INSIG1, HEY2, AK8, RPRD2, GATA2, TRIM25, MEPCE, ZMYND19, MAPK13, ATP8B4, TBC1D16, JADE2, SKINT1L, RP11-488C13.1, SFI1, PTGER4, MRPL46, KCNK17, CASP10,
SLC27A3, SPTB, IGKV1-12, SLC2A3P1, ASAP2, TRMT2B, LPAR4, TMEM87B, PLCXD1, PRAM1, IBA57, FAM20C, ITGAL, MOB3A, SPPL2B, CCL16, IL12RB1, MGAT3, TNFSF13B, GDF1, DAXX, CACFD1, C1orf74, SDR39U1, CST7,
UNC119B, FOXK1, ARPC4-TTLL3, ISLR2, TOP3BP1, EIF2AK2, SACK1F, PGBD5, MVB12B, C2orf42, KIAA1958, ITPKA, ALDH1A2, ANKRD18A, RP11-358L22.2, TBC1D13, PLEKHA8P1, ZNF629, AC004386.4, THOP1, AC138969.4, BDH1, RTN2, C19orf73, H4C16,
C10orf55, ITGB3, NBPF3, H6PD, FUT1, RNF128, ILDR2, MCM9, LRRC4, ITSN1, SLC9A2, COG8, CYP2AB1P, GAS2L1, ZFP3, AHCYL2, CD48, AAK1, NCR3LG1, ZNF440, ADCK1, BIRC3, SH2B1, RPL23A, ACADL,
RHBDF1, ENO3, ZNF778, H2BP1, TMEM181, PEX26, ZNF71, ZBTB43, ELL, BEND3, MAP3K2, DUSP4, SKIC2, KLHL11, CHDH, CMKLR2, RPS4XP22, GCNT3, CLMN, CARMIL1, CNPY4, RHOXF2B, MBP, ARAP1, PIM3,
TADA2B, MNMIP1, DTD1, GPR173, RPL21, TP53AIP1, AC009487.6, RP11-453N18.1, TMEM71, STK16, TMEM94, H2BC6, SLFN5, CAT, TMEM266, CD99L2, RSKR, WRAP73, EIF2AK3, DPP9, MICOS10-NBL1, H2BC7, TMUB2, RUBCN, TSC2,
DUOXA2, KLHL35, KCTD10, JADE3, MTCO2P22, GABRG3, FAM184B, XRRA1, RP11-274B21.3, ZNF483, ZBTB33, MYL4, BCLAF3, VWA7, RSL1D1, RP11-347C12.3, ARHGAP12, NAT2, VKORC1L1, TMC5, KLHL30, ZNF331, BTBD7, HDDC3, SLA
